limb development
Xenopus laevis, Gene Ontology annotations

The process whose specific outcome is the progression of a limb over time, from its formation to the mature structure. A limb is an appendage of an animal used for locomotion or grasping. Examples include legs, arms or some types of fin.

Identifier: GO:0060173
Synonyms: paired limb/fin development
Parent terms: is a appendage development
Child terms with annotated genes: limb morphogenesis (12)
Aspect: biological process
Evidence codes: IEA electronic annotation; ISS sequence or structural similarity

Genes annotated directly (2):
- wnt3a.L (Wnt family member 3A L homeolog): acts upstream of or within, IEA
- znrf3.S (zinc and ring finger 3 S homeolog): acts upstream of or within, ISS

Further genes annotated to more specific terms (12):
fgf8.L, fgf9.S, krt12.6.S, krt62.L, map3k20.L, sall1.L, sall1.S, sall3.L, sall3.S, sall4.L, sall4.S, tfap2b.L
